# positive regulation of endoplasmic reticulum stress-induced intrinsic apoptotic signaling pathway

Organism: Drosophila melanogaster
Source: Gene Ontology annotations
Aspect: biological process
Evidence codes: IDA direct assay

Any process that activates or increases the frequency, rate or extent of an endoplasmic reticulum stress-induced intrinsic apoptotic signaling pathway.

Genes annotated directly (1):
- Erasp (Endoplasmic reticulum stress-associated serine protease): involved in, IDA PMID:37464094

Identifier: GO:1902237
Synonyms: positive regulation of apoptosis in response to ER stress; positive regulation of apoptosis triggered by ER stress; positive regulation of endoplasmic reticulum stress-induced apoptosis; positive regulation of ER stress-induced apoptosis; positive regulation of intrinsic apoptotic signaling pathway in response to endoplasmic reticulum stress; positive regulation of intrinsic apoptotic signaling pathway induced by endoplasmic reticulum stress
Parent terms: is a regulation of endoplasmic reticulum stress-induced intrinsic apoptotic signaling pathway; is a positive regulation of response to endoplasmic reticulum stress; is a positive regulation of intrinsic apoptotic signaling pathway
Regulates: positively regulates intrinsic apoptotic signaling pathway in response to endoplasmic reticulum stress
